# 647V URINARY TRACT

Organism: Homo sapiens
Source: Enrichr library Cancer Cell Line Encyclopedia
Set type: genes highly expressed in a cancer cell line relative to other lines
Resource: https://portals.broadinstitute.org/ccle/home

Genes (35):
- ADAMTS12 (ADAM metallopeptidase with thrombospondin type 1 motif 12)
- ADAMTSL4 (ADAMTS like 4)
- ADTRP (androgen dependent TFPI regulating protein)
- ALPP (alkaline phosphatase, placental)
- ARHGAP28 (Rho GTPase activating protein 28)
- ATP6V1B1 (ATPase H+ transporting V1 subunit B1)
- BEST4 (bestrophin 4)
- C1QTNF6 (C1q and TNF related 6)
- C6orf15 (chromosome 6 open reading frame 15)
- CD274 (CD274 molecule)
- CHMP2B (charged multivesicular body protein 2B)
- CLDN9 (claudin 9)
- DYSF (dysferlin)
- FAM66C (family with sequence similarity 66 member C)
- GJA5 (gap junction protein alpha 5)
- GRAMD2A (GRAM domain containing 2A)
- HSD3B1 (hydroxy-delta-5-steroid dehydrogenase, 3 beta- and steroid delta-isomerase 1)
- KISS1 (KiSS-1 metastasis suppressor)
- KLK5 (kallikrein related peptidase 5)
- MAP6D1 (MAP6 domain containing 1)
- ODAPH (odontogenesis associated phosphoprotein)
- PCDHB11 (protocadherin beta 11)
- PCDHB13 (protocadherin beta 13)
- PCDHB7 (protocadherin beta 7)
- PDGFB (platelet derived growth factor subunit B)
- SLC27A6 (solute carrier family 27 member 6)
- SOX15 (SRY-box transcription factor 15)
- TBC1D22B (TBC1 domain family member 22B)
- TMEM40 (transmembrane protein 40)
- TNFSF18 (TNF superfamily member 18)
- TRAPPC9 (trafficking protein particle complex subunit 9)
- TSPAN2 (tetraspanin 2)
- TTTY14 (testis expressed transcript, Y-linked 14)
- TTTY15 (testis expressed transcript, Y-linked 15)
- VGLL3 (vestigial like family member 3)
